Organism: Homo sapiens
Source: Gene Ontology annotations
Aspect: molecular function
Evidence codes: EXP inferred from experiment; IDA direct assay; IEA electronic annotation; ISS sequence or structural similarity

Genes annotated directly (8):
- ASH1L (ASH1 like histone lysine methyltransferase): enables, IEA; ISS
- EHMT1 (euchromatic histone lysine methyltransferase 1): enables, EXP PMID:12004135; IEA
- EHMT2 (euchromatic histone lysine methyltransferase 2): enables, EXP PMID:11316813; EXP PMID:20084102; IEA
- MECOM (MDS1 and EVI1 complex locus): enables, IEA; ISS (occurs in cytoplasm; has input UniProtKB:P68431); ISS
- PRDM16 (PR/SET domain 16): enables, IEA; ISS
- PRDM2 (PR/SET domain 2): enables, IEA
- SETD5 (SET domain containing 5): enables, IEA; ISS
- SETDB1 (SET domain bifurcated histone lysine methyltransferase 1): enables, IDA (occurs in cytoplasm) PMID:26405197; IEA

GO term: histone H3K9 monomethyltransferase activity
Catalysis of the reaction: L-lysyl9-[histone H3] + S-adenosyl-L-methionine = H+ + N6-methyl-L-lysyl9-[histone H3] + S-adenosyl-L-homocysteine. This reaction is the addition of a methyl group to the unmethylated lysine residue at position 9 of histone H3, producing histone H3K9me.
Identifier: GO:0140948
Synonyms: histone H3K9 monomethylase activity; histone lysine N-monomethyltransferase activity (H3-K9 specific)
Parent terms: is a histone H3K9 methyltransferase activity
